# decreased liver iron level

Organism: Mus musculus
Source: Mouse Genome Informatics, Mammalian Phenotype annotations of single-gene genotypes

reduction in the amount of iron present in the liver tissue

Genes whose perturbation gives this phenotype (10):
- Ftl1 (ferritin light polypeptide 1): Ftl1<tm1.1Ruvi>/Ftl1<tm1.1Ruvi> PMID:25629408
- Slc40a1 (solute carrier family 40 (iron-regulated transporter), member 1): Slc40a1<tm1Nca>/Slc40a1<+> PMID:16054062; Slc40a1<Pcm>/Slc40a1<Pcm> PMID:15342464; Slc40a1<Pcm>/Slc40a1<+> PMID:15342464
- Slc11a2 (solute carrier family 11 (proton-coupled divalent metal ion transporters), member 2): Slc11a2<tm1Nca>/Slc11a2<+> PMID:15849611
- Ndfip2 (Nedd4 family interacting protein 2): Ndfip2<tm1a(EUCOMM)Hmgu>/Ndfip2<tm1a(EUCOMM)Hmgu> PMID:27048792
- Slc25a28 (solute carrier family 25, member 28): Slc25a28<tm1.2Dwrd>/Slc25a28<tm1.2Dwrd> PMID:32518166
- Fbxl5 (F-box and leucine-rich repeat protein 5): Fbxl5<Gt(OST386421)Lex>/Fbxl5<+> PMID:23135277
- Slc31a1 (solute carrier family 31, member 1): Slc31a1<tm1Djt>/Slc31a1<+> PMID:11391005
- Cybrd1 (cytochrome b reductase 1): Cybrd1<tm1Nca>/Cybrd1<tm1Nca> PMID:15961514
- Tfrc (transferrin receptor): Tfrc<tm1Nca>/Tfrc<+> PMID:10192390
- Tmprss6 (transmembrane serine protease 6): Tmprss6<tm1Dgen>/Tmprss6<tm1Dgen> PMID:20200349; Tmprss6<tm1Dgen>/Tmprss6<+> PMID:20200349; Tmprss6<hem8>/Tmprss6<hem8> PMID:23300183; 1 more

Identifier: MP:0008743
Synonyms: decreased hepatic iron level; decreased hepatic iron load; decreased liver iron load; reduced hepatic iron level; reduced liver iron level
Parent terms: is a abnormal liver iron level; is a decreased iron level
